Organism: Homo sapiens
Source: Harmonizome dataset Pathway Commons Protein-Protein Interactions
Set type: interacting protein
Association: protein-protein associations from low-throughput or high-throughput protein-protein interaction data
Measurement: association by data aggregation

Genes (14):
APP, CCND3, DNAAF10, EGFR, ERBB2, ERBB3, ERBB4, MMP9, S100A2, S100A4, S100A5, UBC, UBQLN4, WT1

Set: AREG
amphiregulin. The protein encoded by this gene is a member of the epidermal growth factor family. It is an autocrine growth factor as well as a mitogen for astrocytes, Schwann cells and fibroblasts. It is related to epidermal growth factor (EGF) and transforming growth factor alpha (TGF-alpha). The protein interacts with the EGF/TGF-alpha receptor to promote the growth of normal epithelial cells, and it inhibits the growth of certain aggressive carcinoma cell lines. It also functions in mammary gland, oocyte and bone tissue development. This gene is associated with a psoriasis-like skin phenotype, and is also associated with other pathological disorders, including various types of cancers and inflammatory conditions. [provided by RefSeq, Apr 2014] (NCBI Entrez Gene Database, 374)
Link: http://www.ncbi.nlm.nih.gov/gene/374
